# dequalinium

Organism: Homo sapiens
Source: DSigDB
Evidence: ChEMBL activity

Targets (6):
- HSD17B10 (hydroxysteroid 17-beta dehydrogenase 10): Potency 19952.6 nM; Potency 31622.8 nM
- CYP2D6 (cytochrome P450 family 2 subfamily D member 6 (gene/pseudogene)): AC50 15848.9 nM; AC50 10000.0 nM; Potency 10000.0 nM; Potency 15848.9 nM
- FEN1 (flap structure-specific endonuclease 1): Potency 21192.3 nM
- MTOR (mechanistic target of rapamycin kinase): Potency 7362.1 nM
- CYP3A4 (cytochrome P450 family 3 subfamily A member 4): Potency 3162.3 nM; AC50 6309.57 nM; Potency 1584.9 nM; Potency 6309.6 nM
- HIF1A (hypoxia inducible factor 1 subunit alpha): Potency 10000.0 nM
